Structure: mechanosensory sensory organ
Species: Drosophila melanogaster
Database: Alliance of Genome Resources curated wild-type expression
Description: Any sense organ that is capable of some detection of mechanical stimulus that is part of sensory perception.
Identifier: FBbt:00005156
Parent terms: is a sense organ; part of mechanosensory system
Child terms with annotated genes: mechanosensory chaeta (116); chordotonal organ (136); scolopidium (35); auditory sense organ (38)

Genes expressed here (6):
- Root (Rootletin): (embryonic stage 12, RNA in situ) PMID:26140210
- chn (charlatan): (third instar larval stage, immunohistochemistry) PMID:21762412
- Girdin (girdin): (pharate adult stage P14, in situ reporter) PMID:26058848; (pupal stage P7, in situ reporter) PMID:26058848; 11 more
- Cyp303a1 (Cytochrome P450 303a1): (pharate adult stage, immunohistochemistry) PMID:15327788
- atk (artichoke): (embryonic stage 17, RNA in situ) PMID:24496014; (embryonic stage 17, immunohistochemistry) PMID:24496014; 4 more
- nompC (no mechanoreceptor potential C): (pharate adult stage, RNA in situ) PMID:10744543

Further genes annotated to more specific terms (236):
Gr8a, sca, cindr, corn, Gbeta76C, sr, pros, TrpA1, cpo, Mmp1, iav, Kap3, nompA, ktub, lov, Wdr92, ft, vn, Mical, AP-2alpha, CG8086, smid, Dlip3, ninaG, spn-F,
Cep89, nocte, Cont, fuss, Naam, spi, Gr22e, Gr36a, Sp1, rho, l(3)9D4, Ir60c, mir-263b, Eaat2, Gr36b, Gr57a, pain, yuri, Gr92a, Klp64D, Ir25a, Ir11a, dpr1, scrib, bun,
SoxN, Ir94b, Ir60d, CG15203, CAP, mir-bft, ppk28, Dnaaf5, Gr28a, Gr22b, Gr61a, Su(H), Ir56b, mthl10, Gr22d, Gr64e, Ret, Rfx, Gr98b, Ip6k, Gr22f, Gr2a, Lk6, abd-A, bbg,
ct, mirr, Kal1, neur, Gr89a, bon, Tm1, tx, fru, Dnah3, Ubr3, tilB, Gr58b, Ilk, HDAC4, twf, sens, Gr68a, Ir52c, sv, betaTub56D, kek1, Ir52a, y, sgg,
Ir56d, shot, CCDC151, tsr, robo1, E(spl)m2-BFM, pyx, hook, trx, Os-C, nub, SelR, Gr59a, Delta, tau, Gr64b, Gr93a, ato, Ndg, Gr28b, trpl, Bmcp, Rh6, Obp56g, CG31036,
Obp19d, Gr59d, Gr33a, Nrx-IV, Arr2, Atpalpha, fog, Dg, Doc1, robo3, Ir75d, Gr59c, Gr98d, dila, ppk11, alphaTub85E, Gr59b, Tmem63, ctp, Sox15, eys, Gr5a, repo, Gr64f, Obp49a,
l(3)B3-3-21, Dnai2, Ir94e, Ir56a, Ir52d, ac, sd, Gr98c, Mvl, sc, Snap25, twy, fend, Trpgamma, Tusp, Nrg, Obp83cd, E(spl)mgamma-HLH, l(3)B7-3-32, Cep164, Desi, cato, Gr22c, Obp57c, Ir7a,
elav, nrv2, cv-2, betaTub60D, msi, Gr32a, dsx, salm, Ir7c, l(3)90DEa, ss, Ir76b, fd3F, stai, nan, Gr66a, unc-4, cora, js, Dnaaf4, Rh3, Gr47a, Gr39b, Trl, Imp,
Galphas, stan, Dnaaf3, futsch, CG32373, Ir47a, ap, Gr93b, Dhc93AB, Gr64c, crb, Obp56e, cpb, Ten-m, NetB, Dscam1, Fmr1, Gr36c, Gr39a, sn, pinta, exd, esg, Calx, Doc3,
CG13133, Torsin, Rbfox1, Doc2, loh, shg, l(3)12E7, onecut, l(2)A1-2-12, jvl, wtrw
